hemi-methylated DNA-binding
Gallus gallus, Gene Ontology annotations

Binding to double-stranded hemi-methylated DNA at replication foci (one strand methylated, while the other strand is unmethylated). Methylation of cytosine or adenine in DNA is an important mechanism for establishing stable heritable epigenetic marks.

Identifier: GO:0044729
Synonyms: double-stranded hemi-methylated DNA binding
Parent terms: is a double-stranded DNA binding
Aspect: molecular function
Evidence codes: IEA electronic annotation; ISS sequence or structural similarity

Genes annotated directly (4):
- CDCA7 (cell division cycle associated 7): enables, IEA
- EGR1 (early growth response 1): enables, ISS
- UHRF1 (ubiquitin like with PHD and ring finger domains 1): enables, IEA
- WT1 (Wilms tumor 1): enables, IEA
